# lys48

Organism: Homo sapiens
Source: Harmonizome dataset GeneRIF Biological Term Annotations
Set type: biological term
Association: gene-biological term associations from literature-supported statements describing functions of genes
Measurement: association by literature curation

Genes (9):
- USP28 (ubiquitin specific peptidase 28)
- PRKN (parkin RBR E3 ubiquitin protein ligase)
- MAPT (microtubule associated protein tau)
- ITPR1 (inositol 1,4,5-trisphosphate receptor type 1)
- HMGCL (3-hydroxy-3-methylglutaryl-CoA lyase)
- OTUB1 (OTU deubiquitinase, ubiquitin aldehyde binding 1)
- UBE2G2 (ubiquitin conjugating enzyme E2 G2)
- STAM2 (signal transducing adaptor molecule 2)
- VCP (valosin containing protein)
